Organism: Mus musculus
Source: miEAA, miRBase Seed family mature

microRNAs (1):
mmu-miR-210-3p

microRNA set: UGUGCGU
